Organism: Macaca mulatta
Source: Gene Ontology annotations
Aspect: biological process
Evidence codes: IEA electronic annotation

Genes annotated directly (1):
- CNTNAP1 (contactin associated protein 1): involved in, IEA

GO term: neuromuscular junction development, skeletal muscle fiber
A process that is carried out at the cellular level which results in the assembly, arrangement of constituent parts, or disassembly of a neuromuscular junction that targets a skeletal muscle fiber.
Identifier: GO:0098529
Parent terms: is a neuromuscular junction development; part of skeletal muscle fiber development
